Organism: Saccharomyces cerevisiae
Source: YeastEnrichr library GO Molecular Function 2018
Set type: genes annotated to a Gene Ontology molecular function

Genes (19):
BUR6, HOT1, NCB2, PAF1, SPT15, TAF1, TAF10, TAF11, TAF12, TAF13, TAF14, TAF2, TAF3, TAF4, TAF5, TAF6, TAF7, TAF8, TAF9

Gene list: transcription factor activity, RNA polymerase II core promoter sequence-specific (GO:0000983)
